# Myocardial infarction

Organism: Homo sapiens
Source: Enrichr library PheWeb 2019
Set type: genes mapped to variants associated with a trait
Resource: http://pheweb.sph.umich.edu/

Genes (21):
- COL4A1 (collagen type IV alpha 1 chain)
- CREBRF (CREB3 regulatory factor)
- DCAF12L1 (DDB1 and CUL4 associated factor 12 like 1)
- DCAF12L2 (DDB1 and CUL4 associated factor 12 like 2)
- EFCAB11 (EF-hand calcium binding domain 11)
- EHHADH (enoyl-CoA hydratase and 3-hydroxyacyl CoA dehydrogenase)
- ERC1 (ELKS/RAB6-interacting/CAST family member 1)
- GPR26 (G protein-coupled receptor 26)
- HMGA2 (high mobility group AT-hook 2)
- KCNT2 (potassium sodium-activated channel subfamily T member 2)
- KIT (KIT proto-oncogene, receptor tyrosine kinase)
- KPLCE (KPRP N-terminal and LCE C-terminal like protein)
- LPP (LIM domain containing preferred translocation partner in lipoma)
- NDST4 (N-deacetylase and N-sulfotransferase 4)
- NR2F1 (nuclear receptor subfamily 2 group F member 1)
- OLFM4 (olfactomedin 4)
- PLXNA1 (plexin A1)
- SPAG16 (sperm associated antigen 16)
- SPATA8 (spermatogenesis associated 8)
- TBC1D14 (TBC1 domain family member 14)
- TSPYL5 (TSPY like 5)
